Organism: Rattus norvegicus
Source: MSigDB C2, Enrichment Map gene sets
Note: members projected from human orthologs

Genes (15):
- F2 (coagulation factor II, thrombin)
- F2r (coagulation factor II (thrombin) receptor)
- Hras (HRas proto-oncogene, GTPase)
- Itgb1 (integrin subunit beta 1)
- Map2k1 (mitogen activated protein kinase kinase 1)
- Mapk1 (mitogen activated protein kinase 1)
- Mapk3 (mitogen activated protein kinase 3)
- Pla2g4a (phospholipase A2 group 4A)
- Plcb1 (phospholipase C beta 1)
- Prkca (protein kinase C, alpha)
- Prkcb (protein kinase C, beta)
- Ptgs1 (prostaglandin-endoperoxide synthase 1)
- Raf1 (Raf-1 proto-oncogene, serine/threonine kinase)
- Syk (spleen associated tyrosine kinase)
- Tbxas1 (thromboxane A synthase 1)

Pathway: BIOCARTA_SPPA_PATHWAY
